# regulation of mitotic spindle organization

Organism: Danio rerio
Source: Gene Ontology annotations
Aspect: biological process
Evidence codes: IBA biological aspect of ancestor; IEA electronic annotation; IMP mutant phenotype; ISS sequence or structural similarity

Any process that modulates the rate, frequency or extent of the assembly, arrangement of constituent parts, or disassembly of the microtubule spindle during a mitotic cell cycle.

Genes annotated directly (6):
- bora (bora aurora kinase A activator): involved in, ISS; IBA
- dync1li1 (dynein, cytoplasmic 1, light intermediate chain 1): acts upstream of or within, IMP PMID:28003657
- dync1li2 (dynein, cytoplasmic 1, light intermediate chain 2): acts upstream of or within, IMP PMID:28003657
- fsd1 (fibronectin type III and SPRY domain containing 1): involved in, IBA
- rae1 (ribonucleic acid export 1): involved in, ISS
- tpx2 (TPX2 microtubule nucleation factor): involved in, IEA

Further genes annotated to more specific terms (6):
stil, tpra, ccsapa, sass6, nat9, tprb

Identifier: GO:0060236
Synonyms: regulation of mitotic spindle organisation
Parent terms: is a regulation of spindle organization
Regulates: regulates mitotic spindle organization
Child terms with annotated genes: positive regulation of mitotic spindle organization (2); regulation of mitotic spindle assembly (4)
